ADAM33
Homo sapiens, miEAA, miRTarBase mature

microRNAs (6):
hsa-miR-148b-3p, hsa-miR-2276-5p, hsa-miR-642a-5p, hsa-miR-6819-3p, hsa-miR-6892-3p, hsa-miR-8485
